Gene-disease associations from all sources, text mining included, DisGeNET
Organism: Homo sapiens
Each line gives the genes, then the name.

FKBP10 -> Kuskokwim syndrome
DEFB1, CNTN5 -> Kynurenine Measurement
PLOD2, SOX9 -> Kyphomelic dysplasia
ACTG1 -> Kyphosis/scoliosis (in some patients)
L2HGDH -> L-2-HYDROXYGLUTARIC ACIDURIA
L2HGDH -> L-2-hydroxyglutaric acidemia
FTL -> L-FERRITIN DEFICIENCY
FTL -> L-FERRITIN DEFICIENCY, AUTOSOMAL RECESSIVE
IGSF3 -> LACRIMAL DUCT DEFECT
SOX5, SOX4, SOX11, SOX8, SOX6 -> LAMB-SHAFFER SYNDROME
GNB5 -> LANGUAGE DELAY AND ATTENTION DEFICIT-HYPERACTIVITY DISORDER/COGNITIVE IMPAIRMENT WITH OR WITHOUT CARDIAC ARRHYTHMIA
GHR -> LARON SYNDROME WITH ELEVATED SERUM GH-BINDING PROTEIN
GHR -> LARON SYNDROME WITH UNDETECTABLE SERUM GH-BINDING PROTEIN
SCN4A -> LARYNGOSPASM, SEVERE NEONATAL EPISODIC
HADHA -> LCHAD DEFICIENCY WITH MATERNAL ACUTE FATTY LIVER OF PREGNANCY
ALAD -> LEAD POISONING, SUSCEPTIBILITY TO
CEP290 -> LEBER CONGENITAL AMAUROSIS 10 (disorder)
IMPDH1 -> LEBER CONGENITAL AMAUROSIS 11
RD3, GUCY2D, GRK1, GRK7 -> LEBER CONGENITAL AMAUROSIS 12 (disorder)
RDH12, ZFYVE26 -> LEBER CONGENITAL AMAUROSIS 13
TULP1 -> LEBER CONGENITAL AMAUROSIS 15
KCNJ13, GIGYF2 -> LEBER CONGENITAL AMAUROSIS 16
GDF6 -> LEBER CONGENITAL AMAUROSIS 17
PRPH2 -> LEBER CONGENITAL AMAUROSIS 18
SPATA7 -> LEBER CONGENITAL AMAUROSIS 3 (disorder)
LCA5 -> LEBER CONGENITAL AMAUROSIS 5
RPGRIP1, MKS1 -> LEBER CONGENITAL AMAUROSIS 6 (disorder)
CRX -> LEBER CONGENITAL AMAUROSIS 7
CRB1, CRB2 -> LEBER CONGENITAL AMAUROSIS 8
TUBB4B -> LEBER CONGENITAL AMAUROSIS WITH EARLY-ONSET DEAFNESS
ND6, ND4, ND1, ND3 -> LEBER OPTIC ATROPHY AND DYSTONIA
MYBPC3 -> LEFT VENTRICULAR NONCOMPACTION 10
TTN, TTN-AS1 -> LEFT VENTRICULAR NONCOMPACTION 2
LDB3 -> LEFT VENTRICULAR NONCOMPACTION 3
ACTC1 -> LEFT VENTRICULAR NONCOMPACTION 4
MYH7 -> LEFT VENTRICULAR NONCOMPACTION 5
MIB1 -> LEFT VENTRICULAR NONCOMPACTION 7
PRDM16 -> LEFT VENTRICULAR NONCOMPACTION 8
TPM1 -> LEFT VENTRICULAR NONCOMPACTION 9
TLR5 -> LEGIONNAIRE DISEASE, SUSCEPTIBILITY TO
